protein-lysine N-methyltransferase activity (GO:0016279)
Homo sapiens, miEAA, GO Annotations indirect mature

microRNAs (304):
hsa-miR-7107-5p, hsa-miR-200a-3p, hsa-miR-4772-3p, hsa-miR-4261, hsa-miR-3689c, hsa-miR-1227-3p, hsa-miR-4644, hsa-miR-541-3p, hsa-let-7e-5p, hsa-miR-3184-5p, hsa-miR-5702, hsa-miR-548l, hsa-miR-6515-3p, hsa-miR-1255b-5p, hsa-miR-6883-5p, hsa-miR-4678, hsa-miR-548ak, hsa-miR-1200, hsa-miR-1-3p, hsa-miR-3681-3p, hsa-miR-6716-5p, hsa-miR-3617-5p, hsa-miR-4320, hsa-miR-502-5p, hsa-miR-376c-3p,
hsa-miR-7977, hsa-miR-412-3p, hsa-miR-155-5p, hsa-miR-1914-3p, hsa-miR-1224-5p, hsa-miR-342-3p, hsa-miR-4784, hsa-miR-130b-3p, hsa-miR-185-5p, hsa-miR-5004-5p, hsa-miR-548w, hsa-miR-27b-5p, hsa-miR-4689, hsa-miR-4306, hsa-miR-7-5p, hsa-miR-26a-5p, hsa-miR-363-5p, hsa-miR-484, hsa-miR-429, hsa-miR-6770-5p, hsa-miR-6078, hsa-let-7a-5p, hsa-miR-1470, hsa-miR-6887-3p, hsa-miR-6809-3p,
hsa-miR-4680-3p, hsa-miR-6738-5p, hsa-miR-6734-5p, hsa-miR-128-3p, hsa-miR-4751, hsa-miR-4259, hsa-miR-320b, hsa-miR-559, hsa-miR-30c-5p, hsa-miR-1253, hsa-miR-24-3p, hsa-miR-216a-3p, hsa-miR-5089-5p, hsa-miR-27b-3p, hsa-miR-4482-5p, hsa-miR-4425, hsa-miR-3691-5p, hsa-miR-654-5p, hsa-miR-98-5p, hsa-miR-1225-3p, hsa-miR-6835-3p, hsa-miR-4465, hsa-miR-144-3p, hsa-miR-30a-5p, hsa-miR-518a-5p,
hsa-miR-17-5p, hsa-miR-548c-5p, hsa-miR-532-3p, hsa-miR-8087, hsa-miR-532-5p, hsa-miR-30b-3p, hsa-miR-4753-3p, hsa-miR-3975, hsa-miR-4530, hsa-miR-3127-3p, hsa-miR-125a-3p, hsa-miR-6791-3p, hsa-miR-4434, hsa-miR-4726-3p, hsa-miR-1229-3p, hsa-miR-6884-5p, hsa-miR-1260b, hsa-miR-4659a-3p, hsa-miR-4778-3p, hsa-miR-194-3p, hsa-miR-3133, hsa-miR-639, hsa-miR-101-3p, hsa-miR-1234-3p, hsa-miR-3160-3p,
hsa-miR-1180-3p, hsa-miR-6516-5p, hsa-miR-331-3p, hsa-miR-548y, hsa-miR-3689b-3p, hsa-miR-3198, hsa-miR-4487, hsa-miR-590-3p, hsa-miR-6754-3p, hsa-miR-6769a-5p, hsa-miR-7106-5p, hsa-miR-92b-3p, hsa-miR-558, hsa-miR-615-3p, hsa-miR-548bb-5p, hsa-miR-3915, hsa-miR-548ab, hsa-miR-200b-3p, hsa-miR-19b-3p, hsa-miR-218-5p, hsa-miR-6776-3p, hsa-miR-26b-5p, hsa-miR-526b-5p, hsa-miR-4294, hsa-miR-193b-3p,
hsa-miR-4769-5p, hsa-miR-548ad-5p, hsa-miR-149-3p, hsa-miR-548d-5p, hsa-miR-124-3p, hsa-miR-5580-3p, hsa-miR-28-5p, hsa-miR-527, hsa-miR-6165, hsa-miR-4531, hsa-miR-32-5p, hsa-miR-30e-5p, hsa-miR-340-3p, hsa-miR-27a-3p, hsa-let-7c-5p, hsa-miR-548k, hsa-miR-3908, hsa-miR-6720-3p, hsa-miR-548ae-5p, hsa-miR-320c, hsa-miR-3165, hsa-miR-4728-5p, hsa-miR-3120-3p, hsa-miR-93-5p, hsa-miR-4668-5p,
hsa-miR-2467-5p, hsa-miR-34a-5p, hsa-miR-5591-3p, hsa-miR-4796-3p, hsa-miR-1302, hsa-miR-548i, hsa-miR-217-5p, hsa-miR-7855-5p, hsa-miR-4324, hsa-miR-548ar-5p, hsa-miR-4659b-3p, hsa-miR-3679-3p, hsa-miR-6745, hsa-miR-520g-3p, hsa-miR-6813-3p, hsa-miR-766-5p, hsa-miR-649, hsa-miR-30c-1-3p, hsa-miR-1197, hsa-miR-8054, hsa-miR-6788-5p, hsa-miR-4690-3p, hsa-miR-548aw, hsa-miR-761, hsa-miR-1255a,
hsa-miR-30c-2-3p, hsa-miR-6799-5p, hsa-miR-1273h-5p, hsa-miR-1306-5p, hsa-miR-4438, hsa-miR-20b-5p, hsa-miR-548h-5p, hsa-miR-6769a-3p, hsa-miR-5703, hsa-miR-6746-3p, hsa-miR-423-5p, hsa-miR-6840-3p, hsa-miR-6756-3p, hsa-miR-4707-3p, hsa-miR-10b-5p, hsa-miR-548a-5p, hsa-miR-571, hsa-miR-6785-5p, hsa-miR-6869-5p, hsa-miR-6858-5p, hsa-miR-548j-5p, hsa-miR-6831-3p, hsa-miR-137-3p, hsa-miR-4316, hsa-miR-6504-3p,
hsa-miR-1297, hsa-miR-1236-3p, hsa-miR-1912-3p, hsa-miR-942-5p, hsa-miR-1260a, hsa-miR-151a-3p, hsa-miR-548aq-5p, hsa-miR-548am-5p, hsa-miR-5194, hsa-miR-3689a-3p, hsa-miR-21-5p, hsa-miR-3188, hsa-miR-4710, hsa-miR-183-3p, hsa-miR-199a-5p, hsa-miR-498-5p, hsa-miR-5685, hsa-miR-548ap-5p, hsa-miR-126-3p, hsa-miR-4709-3p, hsa-miR-30b-5p, hsa-miR-4648, hsa-miR-548o-5p, hsa-miR-194-5p, hsa-miR-3658,
hsa-miR-3130-5p, hsa-miR-1295b-5p, hsa-miR-138-5p, hsa-miR-6769b-5p, hsa-miR-199b-5p, hsa-miR-150-5p, hsa-miR-125b-5p, hsa-miR-5004-3p, hsa-miR-6782-3p, hsa-miR-6764-5p, hsa-miR-628-5p, hsa-miR-127-3p, hsa-miR-6829-3p, hsa-miR-548au-5p, hsa-let-7b-5p, hsa-miR-4298, hsa-miR-1224-3p, hsa-miR-1915-3p, hsa-miR-20a-5p, hsa-miR-4646-3p, hsa-miR-548as-5p, hsa-miR-4516, hsa-miR-450b-5p, hsa-miR-6779-5p, hsa-miR-548c-3p,
hsa-miR-3667-5p, hsa-miR-6780a-5p, hsa-miR-3619-5p, hsa-miR-101-5p, hsa-miR-3121-5p, hsa-miR-7151-3p, hsa-miR-1252-3p, hsa-miR-4716-3p, hsa-miR-4654, hsa-miR-320a-3p, hsa-miR-485-5p, hsa-miR-5588-3p, hsa-miR-548b-5p, hsa-miR-660-3p, hsa-miR-6865-3p, hsa-miR-330-3p, hsa-miR-4252, hsa-miR-4428, hsa-miR-1281, hsa-miR-25-3p, hsa-miR-1289, hsa-miR-548av-5p, hsa-miR-455-3p, hsa-miR-186-5p, hsa-miR-6730-3p,
hsa-miR-642a-3p, hsa-miR-3943, hsa-miR-3978, hsa-miR-302a-5p, hsa-miR-641, hsa-miR-520h, hsa-miR-18a-5p, hsa-miR-548ay-5p, hsa-miR-4749-3p, hsa-miR-4764-5p, hsa-miR-4524a-3p, hsa-miR-375-3p, hsa-miR-708-5p, hsa-miR-3150b-3p, hsa-miR-642b-3p, hsa-miR-3662, hsa-miR-6499-3p, hsa-miR-214-3p, hsa-miR-4309, hsa-miR-519d-3p, hsa-miR-544b, hsa-miR-6875-3p, hsa-miR-6835-5p, hsa-miR-6794-5p, hsa-miR-30d-5p,
hsa-miR-526b-3p, hsa-miR-106b-5p, hsa-miR-345-5p, hsa-miR-887-5p
